AT5G52660 binding targets (part 1 of 2)
Arabidopsis thaliana, Plant Cistrome DAP-seq (O'Malley et al. 2016)

Family: MYBrelated
Product: Homeodomain-like superfamily protein
GEO sample: GSM1925520
Assay: DAP-seq on PCR-amplified, unmethylated leaf genomic DNA
Peaks: 15533
Target rule: peak summit from 1,000 bp upstream to 200 bp downstream of the gene start

Genes with a peak near their start (5149):
AT2G22110, TAF7, AT3G55410, AT1G52490, IDD2, AT5G47930, AT1G67190, AT4G31130, AT3G17550, AT2G13720, AAO3, PD1, FQR1, AT1G25480, CYP89A6, AT1G19400, WRKY43, AT2G15010, AT1G27590, AT2G47090, AT5G41850, AT4G31650, CBSX3, FRK1, CP29,
AT3G17520, AT1G01471, AT5G05510, AT5G45850, AT3G45090, AT5G28210, AT2G23067, PYL6, AT1G60890, AT1G36940, LCR57, AT3G61770, AT1G64320, AT1G11630, PHT3;2, AT5G49334, AT4G40042, AT3G08610, GATA17, MEE56, AT3G01850, PUB26, AT5G40270, AT5G17840, GulLO4,
CYP710A4, HTB9, AT3G61900, SCPL13, AT4G10290, DHS2, AT4G11911, AT1G20240, AT4G05071, ATM1, AT1G22700, OFP7, LHT1, AT3G05940, OPT9, AT5G10630, FKD1, SAC3B, AT5G63230, AT2G15020, AT1G15015, AT4G32378, AT1G02830, AT4G20310, AT1G13390,
AT5G53940, AGL20, BCA6, ATG8B, AT1G05330, AMI1, AT4G01000, SUC1, AT3G05830, AT5G03330, AT4G15700, PLA2-ALPHA, CLE14, BOP2, ABF4, AT1G28970, SHA1, AT5G17350, AT3G13525, AGY1, AT1G17200, AT3G22490, AT1G04470, AT3G59340, BAM4,
AT1G63880, AT3G22150, LCR4, ABCC15, AT4G30030, AT2G43535, SUMM2, AMR1, GPAT2, LEA3, PER4, AT3G58676, ERS2, AT5G09443, AT3G47590, AT1G34041, AT2G30985, AT2G22730, AT2G22905, AT5G25950, AT3G50570, MEE9, SEC3A, ftsh4, AT5G10690,
AT5G38310, AT5G50880, AT5G42410, AT1G07135, AT4G14810, AT1G14890, AT2G44140, MIR157a, AT5G48480, HSFA3, CYP722A1, AT1G32710, SWEET4, AT1G54520, AT1G72010, MKK10, AT5G47290, AT3G23950, AT5G42203, AT5G03420, DYL1, INT4, AT4G18230, AT1G15770, AT2G30050,
AT3G52710, TIL, AT1G52360, AT5G44710, AT3G22920, AT3G53370, AT1G53600, AT5G55060, EPF2, CRD1, AT3G10116, AT3G01015, AT3G19030, AT2G23672, AT4G18422, PRA1.A3, AT1G80000, AT4G02715, AT3G53740, TCL2, IRX15, LOL2, AT3G22850, AT3G10770, AT3G43240,
AT1G66870, ALDH5F1, MYB6, AT1G69828, AT1G03760, GH9B12, ALPHA DOX2, AT3G26910, NADP-ME2, PCN, AT1G15757, AT5G44260, AT3G47910, TGA10, BBX29, AT3G59750, AT1G67025, HSF A4A, AT5G17340, RPS5A, YSL5, AT2G17360, AT5G49900, DCL4, AT4G28703,
AT1G31319, PDLP1, TPPF, AT1G33900, APX2, FLS1, AT3G27680, AT3G21770, AZG1, AT3G47800, AT2G31370, AT5G26220, AT1G64870, AT2G36730, AT2G29170, NSL1, AT5G19720, PDR2, emb1644, AT1G06790, AT3G09850, AT3G28940, AT2G37220, AT2G21920, AT3G27906,
AT1G26797, CSLG3, MEKK3, AT4G36460, AT3G13610, TRP1, AT3G62285, AT3G11580, ST4A, AT5G05140, COR314-TM2, AT1G65481, AT5G22450, CID9, MMT, CWLP, OZS1, AT1G11362, AT1G35780, AT2G25870, HIRA, XK-1, CLT3, AT2G16365, AT3G55640,
AT5G01140, UBC2, AT1G33170, AT2G12646, MPK18, AT3G21140, AT3G44610, RBL3, AT2G04115, AT1G66060, VEP1, AT4G28397, PAO1, AT5G25850, AT1G64760, AT4G16090, AT4G39420, SCE1, GATL2, MYB118, AT3G61290, AT3G59490, AT2G43445, UBC14, AT5G61470,
HTR12, AT5G57150, AT5G12270, FZR3, AT5G16567, FTRA1, CYP71A19, PHT2;1, AT3G22430, CKX4, BOA, AT3G11150, AT5G41630, AT1G36350, AT3G04540, AT2G05310, AT2G04360, AT2G21690, PUB39, AT1G32190, SCPL45, GLR2.2, AT1G04150, AT3G50764, AT1G17285,
AT1G64380, PHT1;8, UBC34, AT4G02733, AT5G53588, AT2G24550, MFP1, AT1G17030, AT3G62940, AOP1, AT3G04855, AT3G48440, UMAMIT10, NIH, FMA, FBP, AT3G23170, RALFL26, ATRER1A, AT3G18700, AT3G44190, AT5G28288, DiT2.2, AT1G35150, TCP2,
AT1G45160, AT4G37170, RSH3, AT5G18450, AT4G15720, PAH2, HVA22C, IGPD, AT3G02930, AT2G38380, AT2G03470, CPL1, AT4G22060, AT1G28940, AT5G05180, AT5G39430, SCRL6, AT3G56770, AT4G27740, AT5G40340, AT5G38810, AT3G20395, OFP9, ATCES1, AT5G38386,
AT4G11000, XLG3, MPK12, PLA2-DELTA, AT2G46170, VND1, AT4G04775, PUM24, SHM7, AT1G70390, AT1G51610, AT5G46730, AT5G03406, AT5G05090, AT4G32340, AT5G13590, AT1G79520, PKR2, ARI7, AT3G05570, AT5G56890, AT4G04190, AT5G53910, AT5G44150, MSRB5,
AT5G38440, CLE6, AT1G75670, PLC1, AT5G14880, AT2G37200, AT2G04850, AK-HSDH II, AT5G63260, AT1G67420, AT1G49570, AT1G57775, MAKR6, AT4G15545, AT4G09012, ACHT1, AT2G23910, AT5G18840, AT1G23520, AT5G53140, KCS17, EXO70G1, AT5G14730, AT1G65483, AT2G25730,
AT1G36510, PGP10, AT2G33410, AHP2, AT3G28710, BIGYIN, CPN10, AT1G53450, AT1G27540, CYP707A1, AT3G21755, TAP38, ATSAC1, AT5G59670, GRP7, AT4G26990, FAR1, LPR2, AT3G52790, AT5G23035, AT3G07080, AT1G49460, LAG13, AT2G46580, AGL44,
BT4, AT4G04480, AT5G01050, AT2G47970, XTH28, AT3G25805, AT3G21910, BI1, AT1G79630, AT5G62300, NADK2, AT5G58005, AT1G55260, AT3G14452, AT5G56350, AT5G41450, AT3G18580, AT2G27240, AT4G09850, WRKY39, AT1G07050, AT1G60000, CAF2, LCR9, AT1G62310,
FUC95A, AT4G10820, AT2G38370, AT3G13000, AT5G57200, CDT1A, AT2G12405, CAT3, AT2G17860, AT4G23520, AT1G22250, LSM3B, AT5G49525, AT4G28240, BPC2, AT1G65200, AT2G05294, AT3G58330, AT2G32210, AT1G12080, AT2G12475, AT3G20365, GATA5, AT1G13930, MBF1B,
UAP56a, AT1G47940, MAG2, AT4G22740, AT5G22920, ABCE3, JAZ10, AT1G23750, AT2G23945, CCOAMT, CAO, AT3G12510, CPK2, AT3G20530, BETA-TIP, AT1G78260, AT5G28740, AT1G50790, MLO15, AT1G78460, PAP7, PFA-DSP3, AGL102, AT1G05291, AT5G24390,
PP2-A3, AT1G29670, OVA1, ARF17, NPGR2, AT4G05060, AT5G33355, AT5G44950, AT4G19760, AT3G03852, AT2G42760, AT1G31500, CLPB2, LCR36, AT1G49140, AT1G67455, WRKY50, IVD, XIH, AT5G35480, AT5G61910, AT2G45685, AT3G14030, TAT7, MPK11,
AT3G23960, AT3G07030, AT1G63810, MYB66, AT5G37795, AT5G50115, AT3G45730, MYBL2, NHL3, AT5G44565, AT4G26225, AT5G63250, AT3G05858, PSAD-1, ASY1, BCAT3, AT1G30250, AT1G34270, HAF01, MTO2, AT3G60910, AT3G09860, SUVR2, AT5G05890, AT5G59840,
AT1G58122, LCR19, CYCA1;2, AT4G28180, GRIK2, CNGC19, AT1G57710, AT4G39970, AT4G12140, CYP79B2, PMT5, SHM6, BG5, AT3G55070, ABCI8, HB-2, AT1G77930, ATB' ALPHA, FAB1D, PnsL4, BST1, KPHMT1, AT1G76360, LHB1B1, DGK2,
AT1G20940, LBD35, AT2G25605, PATL1, COR15B, AT1G77220, SEH1H, CMPG2, MTPA2, CRF4, UGT71B1, BAG6, AT5G62865, RTFL21, PTB2, MYB88, TUB9, AT5G63500, AT5G12010, HMG1, AT3G50840, AT5G45920, UK/UPRT1, WCRKC2, AT1G51250,
AT2G27180, AT5G26731, AT1G20070, AT1G04360, AT4G28100, AT1G61540, GNC, AT1G50410, ATOBGM, AT1G03370, AT3G28956, AT1G62770, AT3G61720, AT1G77020, EMB3131, AT3G26130, AT1G71000, AT3G11590, GLB1, AT3G26880, AT3G57120, AT5G17090, AT4G15520, AT1G20490, DREB1A,
AT3G27870, AT3G23620, AT5G21105, UGT84A2, AT4G28330, PUX1, CHL, AT3G60380, AT1G52618, SHR, AT5G47090, UBC12, BAM3, DRP3B, AT1G02550, ARA-2, AT5G08505, AT1G67390, CNGC14, AT3G55060, AT1G75300, AT2G29060, MIR395f, AT1G52950, AT2G40230,
AT3G44330, AT2G01370, AT5G32440, COBL10, AT2G02880, AT3G43750, AT1G62350, AT2G21010, OFP17, AT4G00300, AT2G27200, AT4G24975, AT4G34415, ERD7, AT4G22870, AT3G10290, AT5G51500, AT3G01328, IGMT1, AT5G62350, AT1G11170, CAM4, AT4G13000, NIC3, CRR7,
TPST, AT5G23180, AT3G20230, EMB2816, AT5G61605, AT3G58290, HEME1, DREB2A, HXK3, AT1G33320, AT5G62340, GP ALPHA 1, PEN3, BGLU44, AT5G39990, AT2G46490, AT4G28181, TOP6B, AT5G46950, AT2G22955, AT5G27730, AT5G15320, CSTF77, SRS5, AT1G36925,
AT4G18690, AT1G67510, AT2G41330, HAI2, PP2-B1, AT3G61340, AT1G15640, AT2G21200, AT2G44660, AT1G69610, XBAT35, GGH3, AT5G27820, AT3G56330, AT4G33820, AT4G08874, FYD, AT1G60320, AT5G03640, AT3G58560, PHS2, AT5G66564, WRKY29, GH9B17, AT4G10480,
ZCF61, MSL2, AT4G27620, AT2G41170, ALDH3F1, AT4G08875, AT3G47210, AT1G73390, AT3G03272, AT4G33180, SDH4, AT5G50011, AT4G19620, AT1G19390, C/VIF2, MIR158a, AT4G16540, AT1G01980, AT5G15240, AT4G30040, RALFL10, AT3G28310, IRE, RTFL20, AT5G48655,
MTO3, AT4G26280, AT5G03480, CBF2, MYB68, AT2G45100, AT1G34360, ACR12, AT4G17960, THM1, AT1G19900, AT1G76170, AT1G22630, AT5G52140, AT2G40460, AT5G10780, RLP5, IAA32, ROPGEF3, AT3G01316, AT5G53592, AT3G44100, SCRL12, SRO2, A/N-InvC,
HA11, AT2G38900, AT2G16880, PANK2, AT2G03420, AT2G20597, AT3G04640, LACS2, AT1G54410, AT3G07830, AT4G37190, AT5G54540, SIRB, GA2OX6, AT4G34170, AT4G34330, AT3G59120, AT2G24870, NUP1, PRA1.E, AT4G23490, GA3OX3, CHX16, AT1G74940, CYP705A32,
DDL, LCR62, AT5G10460, AT5G47530, AT3G50400, GLIP1, AGP9, AT5G28491, AT2G45180, LSH4, HMGB3, TO1, AT4G32790, AT2G09990, AT4G31330, AT1G22767, OMT1, AT5G55970, AT1G12660, AT5G66053, SCPL11, KNAT6, AT3G28550, AT2G43200, LCR49,
AT2G01913, AT3G30778, AT5G60390, MAF4, AT3G07760, AT3G01270, AT3G01430, AT1G18810, NET1C, AT2G25310, UVI4-LIKE, AT3G15830, AT4G10730, sks16, SDP1, AT3G45540, AT4G30380, AT2G32360, RL6, GTC2, CP33, HAM1, AT5G50345, AT1G47786, AT2G36970,
AT1G60680, AT1G09200, AT2G46140, SnRK1.3, AT5G63905, BZIP25, AT1G70820, AT5G23640, NP1, AT3G13228, AT5G19810, AT3G26510, AT3G24420, AT5G03204, AT1G19320, AT5G58495, TAS1C, AT4G10695, AT3G22710, AT1G15060, RIC4, MYA2, AT5G41320, AT3G60440, AT3G12020,
AT4G12405, ATC, ATCHX5, AT5G24316, AT2G22080, CHX17, AT4G27720, TAS1B, AT2G24735, AT4G19580, AT1G57590, AT5G05220, GLX2-1, AT3G50020, JAL34, AT1G23037, AT3G31430, AT1G75570, AT2G10260, AT5G56390, AT5G28052, RPA1A, SUS4, SGP1, LIL3:2,
AT5G62330, MAP1C, COPT2, TPS03, RLP15, AT1G63380, AT2G26470, AT5G41460, AT4G36270, ACR9, AT1G20890, MUS81, AT1G28930, AT2G22145, AT2G15610, AT1G03040, AT5G65305, BOR1, AT4G21640, AT1G22120, RTFL8, XND1, AT1G26620, RAN1, EIF3B-2,
STP9, HB2, GSTU25, UGT85A5, GL3, MIR414, LUL3, FES1, AT4G15690, AT1G13130, AT1G20820, AT5G10990, AT1G56030, MTM2, AT5G55507, AT3G02065, PUM17, AT3G04732, AT2G30300, MEE11, TCP17, AT3G17150, HSFA8, GulLO2, UBC16,
AT2G03490, AT5G12900, ERF53, AT2G17280, SDH2-1, SR1, AT1G04420, AT3G27120, P4H2, PUM18, AT4G31630, AT4G29020, NAC105, AT3G22160, ROF1, DEG8, AT4G32920, EDA34, RALFL29, AT4G16563, AT4G33710, AT5G40290, AT1G64890, AT3G58310, AT1G51930,
AT1G28240, AT1G57730, CPSRP54, AT1G61060, AT4G08780, AT5G11230, CRR6, AT1G11620, AT1G63220, AT2G22750, EXPA13, AT3G20590, AT4G29990, SYP21, AT2G26030, AT1G78720, AT5G43550, AT5G12150, AT1G71480, AT3G08870, MYB92, AT5G53010, AT5G59190, PUM22, AT1G80620,
AT2G22482, AT1G70985, CRK32, CYP71B5, AT1G30350, AT1G31710, AT3G21450, AT5G60260, COR27, AT2G28540, SNRK2.3, AT3G22230, AT5G15805, AT1G08890, AT4G31875, AT5G08460, AT5G39250, SBT5.4, FAB1B, AT5G18900, AT3G29635, AT1G61490, AT1G27240, AT5G12450, UMAMIT38,
TOM7-2, AT1G78760, LEA14, AT4G29680, AT4G13010, AT1G06890, PIRL3, AT3G27240, LTP2, AT1G15600, SAE2, AT2G03560, AT3G51320, AT4G03600, PDIL5-3, AT3G62560, SPP1, AT5G45275, AT2G46493, AT2G38905, CYP78A5, emb1796, MYB84, SBH1, FSD1,
AT4G08640, PAB1, AT5G18540, AT2G07760, OTP84, MIR857, AT3G01190, AT2G33850, AT3G60750, AT1G29965, AT3G27320, WRKY42, TBL22, AT4G15040, TWN2, RR21, CDC48, SNC1, AT5G39220, PRP2, AT5G62360, MYB114, UBC8, AT2G28990, FER4,
GLN1;4, HEMD, AT1G48490, AT2G43860, CRK12, GRF1, AT3G32905, AT4G22400, TET3, MIR833a, AT2G34170, LACS4, AT3G23260, AT5G44562, AT5G62240, AT5G46440, SBPASE, GAE5, SQE2, AT1G75710, NAC089, AT5G47390, AT4G19630, AT2G26360, AT4G28260,
AT3G44710, AT5G55660, AT2G20350, RAP2.2, AT2G29180, PLP8, LINC2, AT1G54700, 5-FCL, UPF3, AT3G05470, AT5G56365, APG8A, AT1G51900, XTH4, AT4G22217, AT1G69360, AT5G57640, AT1G21670, AT4G30940, LCR5, GSA2, AT5G49430, AT2G27775, AIB,
AT5G44705, AT5G40900, RBCS3B, CLC-C, AT4G00893, EX1, AT5G27770, AT4G28920, OFP3, MGT9, GLL22, AT4G26230, CYP89A2, AT5G57345, AT3G54290, AT1G06990, PCFS4, EPR1, LECRKA4.3, AT5G50012, AT3G58300, PERK8, AT5G23390, DSS1(I), AT5G36190,
AT1G77145, AT1G07690, EDA5, SPA1, AT4G03620, HCC1, PEX11A, AT3G25716, AT5G46520, rps15ab, AT3G05937, AT1G76210, AT5G59662, AT1G27220, RR24, AT2G01818, EMB1968, AT5G61830, AT4G31290, NDC1, GDPD2, AT2G19880, CYP79B3, scpl29, AT3G08570,
SHP1, SDC, AT1G02420, AT5G38340, AT4G23500, AT4G38690, AT1G35510, AT4G20880, AT3G14920, MYB64, AT1G49180, MBD13, AT1G24580, AT5G06560, GRP3S, AT5G57790, ABO5, cpHsc70-2, GH3.17, VPS54, HHP4, AST56, AT5G22140, AT5G28820, eIF4E3,
NAC090, AT1G23170, TMT2, AT5G63240, AT2G35382, AT1G44080, AT2G02750, ABCB28, AT4G38052, TEX1, HDA9, RKF1, CRF8, AT3G07400, AT3G23145, AT2G41415, CYCD6;1, AT5G01800, AT5G48590, SLK1, AT4G21260, AT1G73210, BUD2, AT1G28140, AT2G30660,
AT1G50350, AT4G10600, MIF2, SAUR36, AT4G02750, AT4G32350, AT1G73630, ALDH12A1, AT5G65500, TRE1, AL2, AT3G26561, AT2G41780, AT2G25185, AT5G10760, AT1G67850, AT4G16765, AT3G58580, AT3G27425, AT5G46970, AT3G16020, AT2G35880, AT5G61620, TTN5, NRT1.7,
AT5G65925, AT3G19740, AT3G18773, AT1G59835, SUV2, AT5G56190, AT4G33280, LCR7, AT1G80440, AT1G47300, AT1G15330, NPC5, AT1G62240, AT1G10410, AT1G17450, AT1G31850, GGPS4, AT1G61260, AT1G66620, CYSD1, AT3G57770, AT5G42370, DEL2, ABCB6, COR413-PM1,
CML43, AT3G20800, AT5G46060, AT4G16146, AT1G33670, AT5G39840, AT1G28307, RBX1, AT2G42470, PLT2, emb1138, CRC, FRO2, DREB19, NRPB7, DOF4.3, AT5G63490, AT1G68568, AT4G10815, MYB74, HAT14, AT2G39860, EHB1, PUP11, IDD12,
MIF3, AT5G52940, AT3G50808, LCR42, AT5G50450, AT3G15251, AGD2, AT2G15950, GDPD3, SPO11-2, LDL1, VAMP713, EMB1687, LDL2, TPR8, AT2G43850, AT5G67340, AT2G26370, AT2G20725, FRO8, AT5G11225, PDC2, AT5G64395, AT1G42525, AT5G47330,
CYP714A2, AT3G59110, AT3G11130, MIR853, NPQ6, AT3G05932, AT3G21810, AT4G31270, AGL91, CAB1, AT4G03610, AT5G39980, AT5G16070, AT1G21695, AT1G53100, AT5G63990, AT1G13609, CID6, AT4G27652, NdhU, H2AXA, AT3G11500, AT5G55410, AT4G39760, BETA-OHASE 1,
AT3G51230, AT4G33810, AT4G13060, CYCD2;1, PSK1, ZCF125, AT5G02650, TRM10, AT4G16080, GA2, AT1G61065, AT5G41100, AT4G10210, AT3G26782, AT4G39830, LSM8, AT1G69818, AT3G49770, AT1G49560, AT4G25225, AT5G52810, AT1G67410, MIR398c, AT2G43440, AT3G56780,
AT3G47160, CIA2, AT5G62720, AT2G34700, AT2G33760, AT4G12980, AT4G32375, AT4G36500, MEKK1, AT3G53250, AT3G12915, AT5G42310, AT2G23790, AT1G53420, TET5, AT5G20120, AT1G26460, AT2G23348, AT5G50360, AT5G14602, iqd15, AT5G01215, EDA6, AT4G28930, sks5,
GPAT8, FLA17, AT5G18720, AT3G15490, AT5G44585, AT3G24870, AT5G06830, AT4G17998, AT5G26330, AT3G12040, AT5G59490, IDH1, CYCJ18, AT4G21620, MIOX1, AT3G49307, UMAMIT2, ABCG42, AT5G20700, PATL2, LCR69, AT1G70944, AOR, ARV2, FKBP13,
AT4G38520, AT1G33710, TZP, BET9, AT3G51500, THI2.2, RALFL2, AT5G57890, ELP1, NAC071, NAC100, AT2G47360, AT2G04900, AT5G39900, OXP1, AT3G47010, AT5G51090, AT1G55475, CYP93D1, AT2G26940, KCO1, ECIP1, TBL32, AT5G16730, MIR172c,
AT1G66235, AT3G27090, AT5G59000, ABCG13, AT1G12663, AT1G73750, AT1G19370, NEK1, AT5G44345, AT5G16900, AT1G09920, AT1G31450, HDG12, AT1G55000, AT2G05350, AT1G57980, BG1, ABCG12, AT4G21216, UGT71B8, CYP709B1, AT5G64230, AT5G44572, AT1G68820, AT1G47740,
TDR1, AT4G13370, AT2G02400, AT2G34910, FLA7, AT2G28240, BGLU43, JMJD5, AT1G52870, SAG18, AT3G49520, AT3G53680, AT3G18900, AT3G24510, AT1G27470, PRR9, AT1G05250, AT2G23321, AT4G08270, AT3G44955, AT4G09930, SUE4, AT3G57780, AT5G38690, AT5G50940,
AT1G27270, AT1G07040, AT1G42960, AT2G28080, NAT7, BGAL4, AT5G02430, AT5G08450, AT5G43390, GF14 PHI, AT1G09935, RIBA2, AT5G09630, AT5G40410, BRU6, AT5G60760, AT1G47540, CASP1, AT5G26130, AT3G22210, AT5G28400, AT2G41705, PUR4, GAUT2, AT4G13968,
AT4G26810, DUR3, AT2G37520, PRP39-2, SAM-2, AT4G24530, emb2394, MEE31, PIN8, AT1G25240, UBC27, AT3G33528, HDA2, KUP9, AGL66, MOR1, AT5G51790, AT1G31510, AT3G62360, AT5G04160, CYP718, AT1G31990, AT3G11460, AT5G58420, SAG20,
LHCA4, MAP65-1, AT2G27900, AT1G19960, AT4G09110, AT1G11950, ALDH3H1, AT3G12640, AT4G14720, HDG8, AT3G45430, AT3G02840, AT5G08510, AT5G44760, AT4G02610, AT1G56620, CYP706A6, EMP1, AT1G60830, AT4G38820, AT1G08710, AT3G25290, SWEET14, AT4G03150, PSL4,
GBF4, AT1G75810, HEMG2, AT4G28815, AT3G01230, AT1G04480, AT2G41190, SLG1, AT1G11320, AT2G05320, NAC046, AT3G23955, AT5G43640, GLP9, AT5G17070, AT5G19500, AT5G23405, AT1G77700, HVA22F, CYP71B28, PHS1, AT1G20530, GBF1, SD1-29, AT2G24880,
UKL4, AT5G22990, GA2OX2, AT2G22890, GATA9, Lhca5, AT5G41060, AT1G64820, AT2G35155, ADF1, AT3G14170, TUA5, AT1G65907, cdc2cAt, ATX1, CDC6, AT5G56710, AT2G20780, AT4G22660, UBC25, AT4G26060, AT5G61590, ALD1, MGT3, AT3G25750,
AT4G03565, IQD22, AT2G27500, AT5G56430, AT4G29930, IMB1, AT3G62070, AT3G51400, AT1G37010, AT4G04340, PI4K GAMMA 7, AT3G11830, AT1G05980, DIS2, AT3G62510, AT5G48710, AT2G07020, AT1G44940, AT3G09160, KEA5, LYM2, AT3G16180, DDF1, NUC-L1, AT2G14290,
AT1G50950, SRPK4, AT5G44283, CEL2, AT4G17900, RAS1, AT2G32470, AT1G26450, TIM17-2, AT3G50040, EHD2, WRKY71, AT3G20015, CYP705A22, AT1G76970, AT1G14686, AT5G58530, AT1G24250, AT4G05230, AT3G03920, AT4G01090, AT3G61571, CBF1, AT3G55790, emb1967,
ARLA1D, AT5G39330, AT1G28100, BGLU34, UBP1A, AT2G04930, AT5G39850, AT2G44010, DREB26, AT1G44835, NG1, FRO5, AT5G41290, CRA1, AT2G24410, RBL1, AT3G45243, AT2G24860, AT5G53960, AT3G14240, AT4G16750, AT4G05220, AT2G31010, AT3G27880, GPP1,
CIPK7, PP2-A5, HAC5, AT3G18410, AT5G22555, TMK1, PIN1AT, AT5G34780, ASL15, AT5G47170, bZIP4, AT4G08460, AT5G63190, EIR1, AT4G23882, AT1G20875, AT5G26630, AT5G59110, AT1G60580, PTL, AT1G67400, AT1G66830, AT5G43420, BBX17, RGP1,
AT2G44430, AT4G38890, AT5G46040, BZIP17, AT3G05327, AT4G33490, AT4G10112, AT4G05070, AT4G33945, BGLU8, SFR2, NIMIN1, AT1G56418, AT2G45020, AT5G06030, AT3G52950, MYBR1, AT4G12680, AT4G22190, AT4G39820, AT1G75800, AT1G12845, WAKL10, AT5G08360, AT5G02420,
AT2G29620, AT3G16850, AT1G32090, AT3G16432, HDG11, AT2G46540, SMO1-1, RD19, AT5G03660, AT2G30020, GSO2, TNO1, AT5G37560, AT1G71910, AT3G30845, PKT3, AT1G48560, UGT88A1, AT1G04570, AT5G41675, AT4G17670, scpl14, AT4G19500, PHL1, AT5G02670,
AT3G05910, RD28, AT4G21460, ACP3, AT3G62280, AT1G33940, AT3G28120, PUP18, AT2G19582, AT2G17305, AT4G11350, AT2G27930, UNE4, AT4G11270, CYP71B22, UPL7, AT3G62540, AT2G30320, ASG8, AT4G20450, LDL3, Cand3, AT2G40745, TMT1, AT3G24513,
AT1G45244, DD18, AT3G62080, AT3G44171, PTR6, RING1A, AT1G44130, ADS2, AT3G10195, NAGS2, AT5G04170, MLS, HVA22E, CYCB1;4, AT2G39980, AT1G30830, AT3G13120, LCR52, MBD10, TADA, AT5G51390, AT4G12930, UTR6, BRC1, AT3G11720,
AT5G10800, VPS34, AT1G07700, AT3G29385, DGK3, NPH3, AT3G18840, AT4G13490, AT2G36030, AGAL1, AT5G15040, GUS1, UNE11, AT4G12825, AT4G11655, AT4G34960, DOG1, AT2G40570, AT1G57760, GAD5, AT3G08520, AT1G08800, PGR5-LIKE A, CYCH;1, AT2G47390,
DD46, MEE16, UGT73B1, XTH1, GT13, AT1G76954, AT2G39020, AT2G20070, AT2G36320, AT5G39910, RBP47B, ABCA3, EB1a, TTL, MAP65-7, AT3G52120, AMT2, AT3G56140, AT1G53460, AT1G17545, AT1G27530, PRP40A, BGAL1, AT3G10310, AT3G58080,
AT5G26150, AT1G14688, AT2G13895, AT2G38465, AT4G31480, AT2G40480, AT5G44286, AT4G02910, AT2G40240, AT5G42840, AT3G18020, AT2G37478, AT1G29090, AT2G13150, MNP, THA1, LBD32, AT1G48100, IDD16, AT3G03400, AT5G51470, AT4G08868, AT2G24240, AT3G06170, AT4G16470,
AT1G67330, AT1G75650, AT3G04550, VAP27-2, YUC2, CRK26, AT1G68390, AT1G67460, PARC6, PYL12, MEE55, AT1G17410, KCS6, AT5G20170, EMB2775, AT1G69250, AT4G22470, EMB2786, AT3G27290, AT5G08520, HYL1, LRX1, RS27A, AT2G39790, AT1G51090,
GAPCP-1, AT3G09470, AT5G07842, ML5, PHYE, MYB93, AT1G70040, AT2G19440, AT5G51380, AT4G12382, ROT3, RABA6b, TET6, AT2G19730, AT1G14470, MSL3, APL, AT1G45688, TIP1, ETR2, Tudor1, EMB2219, AT3G03000, AT4G26485, DHDPS2,
AT2G18310, AT3G42148, AT5G38212, AT3G58795, AT3G25640, YUC8, AT2G34300, AT1G55650, AT1G29110, IPT4, AT1G31370, AT4G10140, AT3G02290, AT5G49860, AT4G23860, AT3G58590, AT5G26180, AT1G49150, AT5G65166, AT3G14820, MYB27, AT2G18220, AT5G44065, AT2G16881, AT2G18180,
AT5G66675, AT1G48745, NTL8, AT2G11851, AT5G08760, AT3G30456, AT1G22890, AT4G09090, AT3G46390, PSP, AT1G55525, UNE15, AT2G41930, TPS10, AT2G36724, CRK18, DG1, AT4G00700, LCR59, UGT73C1, AT1G48530, AT3G16190, AT1G13720, AT2G38350, MES9,
ETR1, AT1G28190, AT3G62710, AT2G01560, AT1G61160, SPL10, LACS6, AT4G14270, APRR2, EXLA1, RTFL2, PAP10, AT1G49220, AT4G23030, NAKR1, AT2G29800, AT3G16040, AT2G30460, FLS2, AT4G02660, NCED2, ArRABA1h, AT1G02270, AGL105, AT2G02590,
CCR1, AT5G54400, AT3G01950, AT3G58370, AT4G10870, AT1G28306, AT3G48185, AT3G30730, AT5G55856, AT1G06480, ATERDJ2A, LDA, AT5G48420, AT4G19740, AT3G62060, SUVH7, AT5G39895, AT5G57500, AT1G02710, MIR160c, BIN4, AT4G15650, AT2G04870, AT2G41910, AT4G08310,
AT5G41920, AT5G52690, SPS1F, ISU2, AT5G44220, AT4G19800, AT5G66390, STP14, AT2G16220, AT1G79150, RCI2A, LKP2, NAS3, DAG2, GASA4, CYP705A18, AT3G17225, ZML1, AT2G43870, AT4G23110, AT5G40180, DND1, SNAP33, AT1G60340, AT4G05460,
OTP87, AT3G07310, AT1G20640, AT5G57340, LYK3, CXXS1, ERF38, AT5G55650, AT4G30660, AT5G39580, ATL15, AT1G68700, PNT1, AT4G22170, AT4G20830, AT1G70770, AT5G65440, AT4G24410, AT3G07660, AT4G16960, AT2G48075, AT1G62270, AT3G52800, CDKB1;1, AT1G62880,
MYB22, AT2G40500, XT1, AT1G66290, AT1G28390, AT1G48090, CCL, AT1G36060, AT5G54870, BGLU10, AT4G22230, RABG3A, ROC2, LAC12, AT2G20360, AT1G10000, ZIP10, AT2G27580, PIRL8, ALDH6B2, ELF4, AT1G12300, AT3G59020, GAUT15, AT2G16250,
AT3G55580, RTV1, AT5G60090, AT4G16630, bZIP75, CYTC-2, RABA1e, ATI2, AT1G21830, GRP20, CIPK20, AT1G52615, NAC097, PP2AA3, PCS2, ABCD1, AT5G27340, AT2G01250, TBL41, AT5G18990, AMSH1, AT2G25330, AT1G44180, AT1G31040, AT3G54070,
AT2G22720, AT4G16880, AT5G47000, AT5G41050, AT4G29610, AT3G55795, PAD4, AT3G11591, AT1G12450, AT1G12180, AT5G25040, AT1G57790, AT1G05577, 3BETAHSD/D1, AT3G04020, AT3G61105, SCRL16, AT3G52941, AT4G33940, PRORP2, FBA6, AT5G03400, BHLH100, ATOZI1, BPC4,
AT5G39410, AT1G26290, CEL3, MAPKKK17, SGT, IAA2, AT1G70020, AT5G48270, AT3G47920, AT5G24155, AT5G19710, AT1G11660, AT5G10080, HAM3, AT2G17880, AT4G07675, RABG3E, AT1G78500, ANAC026, AT2G34890, AT1G67865, CYP72A14, AT3G08880, CCB4, SOM,
E1 ALPHA, AT5G41130, AT5G65600, LCR44, ECT4, AT1G57780, AT5G06020, MYB28, iqd33, MEE49, AT1G52200, TED6, BBX15, Cand1, AT3G47080, AT5G14370, RALFL8, AT2G16595, AT5G05060, AT3G50420, THIC, AT5G45950, ICME-LIKE2, AT4G10160, PRA1.H,
AT5G56240, AT5G45120, PDK, AT4G08530, AT3G20220, AT5G01790, AT5G40275, TOPP4, ATGA2OX1, AT3G27910, AT3G59570, AT1G72852, HTA10, AT3G09110, AT3G15115, AT3G49490, EXPA5, AT3G21330, AT1G14600, AT1G70150, TET14, CYP71A23, EDA30, VLN5, NYC1,
PARP2, PHE1, AT1G67660, AT3G61920, LPAT4, AT1G76350, C/VIF1, AT3G24332, GASA6, AT3G44280, AT3G06980, CDKB1;2, MEE62, FKF1, AT2G29790, AT3G11505, GATA11, ANNAT4, PDIL5-2, AT5G24370, AT1G75760, AT1G52470, AT1G53180, AT1G73570, MRU1,
AT4G33980, AT4G13840, AT1G68935, PPa2, AT1G18950, PERK12, PBS2, AT5G11325, AT3G62320, AT5G02610, AT4G40070, AT4G36268, AT1G27640, AT2G03930, CPK30, AT1G62070, AT5G03970, AT4G26820, AT3G50580, XYL4, AZG2, AT2G28870, AT4G10080, c-NAD-MDH1, AT1G54640,
AT5G23850, AT3G20610, AT3G51250, AT1G01073, FMO1, AT5G36230, AT1G14940, AT1G31530, RAC2, AT5G15810, AT5G63820, AT2G03565, AT1G44050, TRZ3, AT2G28510, AT4G29120, WRKY68, AT5G42320, LHCB4.3, AT3G45200, EMB2777, AT5G60250, AT5G32613, BR6OX1, AT1G55530,
RTFL16, PLSP1, AT1G21475, AT5G61820, AT3G44980, AT5G52800, AT1G02080, AFP2, MIR156e, REV, MYB99, LQY1, AT4G28400, AT4G12940, AT5G15000, AT2G41770, AGL42, SUVH1, AT5G57060, AT1G08035, AT1G53110, AT4G37685, AT3G43431, AT1G31690, KNAT5,
AT3G54250, AT3G13820, AT4G13505, AT1G58120, Plsp2A, AT3G01360, PORB, AT5G44910, TPPG, HB-7, AT3G10430, AT1G71060, SWEET13, AT5G46650, 4CL8, AT2G15930, AT5G65910, AT2G40270, PLA2A, AT3G47980, AVP1, BAS1, CDS1, MTO1, AT1G68970,
IDD5, WNK5, AT1G65110, AT5G02280, GGPS1, AT5G18760, MIA40, AT4G33500, PLPB, XERO1, MYB82, AT3G10200, IAMT1, AT5G49760, AT1G05990, NAC094, AT4G03580, CLE22, TSD2, AO4, LSH2, CNGC3, RD21A, AT3G56880, AT3G27180,
WOL, AT1G12672, AT5G35695, GATA29, AT5G28010, MYB12, AT1G30090, AT4G03380, AGL6, AT5G11930, TRM4, AT1G51790, AT3G10300, FRS10, AT1G29660, AT1G62045, AT3G59210, AT1G75960, 3xHMG-box2, MEE57, AT1G32020, AT2G22400, RIP1, AT2G04790, AT4G03410,
AT5G25510, AT2G40350, SR34, AT2G43660, AT3G63006, AT4G28140, AT3G42390, ER, AT5G30520, AT1G04770, SKS1, CID3, VIP5, AT5G64572, AT3G28570, AT2G04440, AT5G65040, CRT1, AT2G16505, GOX1, PUP9, TAG1, GI, AT1G48820, AT2G21520,
AT3G60700, AT3G10185, AT3G14320, SUVH9, SPDS2, AT1G77520, AT1G35550, AT3G15740, AT1G18735, RVE1, AT2G20400, AT2G18590, AT4G00290, NRT2:1, AT1G75880, CYP81D5, AT5G06380, AT2G46160, AT1G77880, AT5G27810, ZFP3, AT1G55950, HHP3, AT5G08340, AT2G24470,
VAL3, AT1G60900, AT1G24160, AT3G57030, TMT3, NRP1, AT2G46600, AT2G20330, AT5G62370, AT5G46560, AT5G49152, RS40, AT4G21366, AT4G31450, AT4G12334, ZIP4, SHI, MEF18, GLTP3, EME1B, YUC10, AT3G16010, AT3G17680, AGP22, AT5G02460,
AT4G16008, UMAMIT6, AT4G11570, AT4G00600, AT5G57567, AT5G37475, AT5G58800, AATP1, AT5G42420, CYP72A10, AT1G48990, PTAC17, QUL2, WRKY32, AT3G57160, AT2G04100, AT1G47495, CRK13, PGM, MYB119, AT3G28680, OFP16, FRO1, AT3G08620, AT5G10695,
AT3G26590, AT1G31270, NADP-ME3, AT2G26100, AT1G04320, AT4G11190, AT4G14740, AT3G28440, AT4G14780, MEA, AT3G48860, AT4G24015, AT1G46336, NHO1, AT3G18060, AT1G70990, RPB5C, SESA1, PAN, OFP15, AT1G44890, GRF8, AT5G03600, PP2A-1, SWEET9,
PGL34, AT3G06660, RBOHB, BZIP28, AT3G15630, AT5G14480, AT1G09245, AT3G57750, AT1G47400, AT1G27020, AT4G29950, AT4G24110, AT3G51632, AT5G46890, AT1G32420, AT3G50120, FLA10, AT2G43670, SOL1, GALT1, AT5G52960, AT4G23080, MIR167d, RBP45B, GSL05
